FD274
Homo sapiens, Probes & Drugs

Targets (5):
- PIK3CD (phosphatidylinositol-4,5-bisphosphate 3-kinase catalytic subunit delta): biochemical pActivity 9.38
- PIK3CB (phosphatidylinositol-4,5-bisphosphate 3-kinase catalytic subunit beta): biochemical pActivity 8.8
- PIK3CG (phosphatidylinositol-4,5-bisphosphate 3-kinase catalytic subunit gamma): biochemical pActivity 9.19
- MTOR (mechanistic target of rapamycin kinase): biochemical pActivity 8.69
- PIK3CA (phosphatidylinositol-4,5-bisphosphate 3-kinase catalytic subunit alpha): biochemical pActivity 9.19
